# regulation of adenylate cyclase activity involved in g-protein coupled receptor signaling pathway

Organism: Homo sapiens
Source: Harmonizome dataset GO Biological Process Annotations
Set type: biological process
Association: gene-biological process associations from curated gene annotations
Measurement: association by literature curation

Any process that modulates the frequency, rate or extent of adenylate cyclase (AC) activity that is an integral part of a G-protein coupled receptor signaling pathway. (Gene Ontology, GO_0010578)

Genes (27):
ADCYAP1 ADORA2A CHRM1 CHRM2 CHRM3 CHRM4 CHRM5 CRHR1 DRD1 DRD3 DRD4 DRD5 GPER1 GPR161 GPR21 GPR52 HRH1 HRH2 HRH3 HRH4 HTR4 TAAR1 TAAR2 TAAR5 TAAR6
TAAR8 VIP

Link: http://amigo.geneontology.org/amigo/term/GO:0010578
